small GTPase binding
Homo sapiens, Gene Ontology annotations

Binding to a small monomeric GTPase.

Identifier: GO:0031267
Parent terms: is a GTPase binding
Aspect: molecular function
Evidence codes: EXP inferred from experiment; IBA biological aspect of ancestor; IDA direct assay; IEA electronic annotation; IMP mutant phenotype; IPI physical interaction; ISS sequence or structural similarity; NAS non-traceable author statement; TAS traceable author statement

Genes annotated directly (160):
- BRK1: contributes to, IDA (has input RAC1) PMID:21107423
- ANKFY1: enables, IDA PMID:15328530; IBA
- RNF41: enables, IPI with RALA PMID:24056301; IPI with RALB PMID:24056301
- IQGAP1: enables, IPI with CDC42 PMID:26242911; IEA
- MYCBP2: enables, IDA PMID:26304119
- EVI5: enables, IPI with RAB35 PMID:17562788; IEA
- ANKRD27: enables, IDA PMID:16525121; IEA
- HACE1: enables, IDA PMID:21988917; IPI with RAC1 PMID:22036506
- ODF2: enables, IPI with RAB8A PMID:17646400
- ARHGEF2: enables, IDA PMID:9857026
- RANBP1: enables, TAS PMID:7882974
- EXPH5 (exophilin 5): enables, IPI with RAB27B PMID:16880209; IPI with UniProtKB:P23640 PMID:16880209; IEA
- RAB3GAP2: enables, IPI with RAB18 PMID:24891604; IBA
- USP6NL: enables, IPI with RAB43 PMID:17562788
- IPO8 (importin 8): enables, TAS PMID:9214382; IEA
- CYRIB: enables, IPI with RAC1 PMID:30250061; IPI with RAC1 PMID:31285585; IEA
- TBC1D20: enables, IPI with RAB2A PMID:17684057; IPI with RAB1A PMID:17684057
- CHML: enables, IDA PMID:15186776; IPI with RAB27A PMID:15186776; IPI with RAB1A PMID:15186776; IEA
- MYO5A: enables, IPI with RAB27B PMID:15357836; IPI with RAB3D PMID:24006491; IPI with RAB3A PMID:24006491; IPI with RAB3B PMID:24006491; 10 more
- OCRL: enables, IPI with RAC1 PMID:12915445
- SORL1: enables, IPI with GGA1 PMID:17855360
- DNM1L: enables, IDA (has input RAB29; has input RAB38; has input RAB32) PMID:25767741
- CDC42EP5: enables, IPI with CDC42 PMID:11035016; IBA
- EHD1: enables, IPI with RAB8A PMID:19864458
- SGSM3 (small G protein signaling modulator 3): enables, IDA PMID:17509819; IPI with RAB5A PMID:17562788; IPI with RAB5C PMID:17562788; IPI with RAB5B PMID:17562788
- RNF152: enables, IPI with RRAGA PMID:25936802
- TBC1D30: enables, IPI with RAB8A PMID:17646400
- UNC13D: enables, IDA (has input RAB15) PMID:22899725; IPI with RAB27A PMID:22899725
- SGSM2: enables, IPI with RAB9A PMID:21808068; IPI with RAB32 PMID:21808068; IPI with RAB33B PMID:21808068; IPI with UniProtKB:Q9R0M6 PMID:26620560
- RANBP2: enables, IPI with RAN PMID:7603572
- AP1G1 (adaptor related protein complex 1 subunit gamma 1): enables, IPI with RAB38 (occurs in membrane) PMID:22511774; IPI with RAB32 (occurs in membrane) PMID:22511774
- GOLGA5: enables, IDA PMID:12538640
- CHM: enables, IDA PMID:7957092; IPI with RAB5A PMID:7957092; IPI with UniProtKB:P62822 PMID:7957092; IEA
- DENND10 (DENN domain containing 10): enables, IPI with RAB27B, RAB27A PMID:30771381; IBA
- SIKE1: enables, IPI with SLMAP, STRN3, CDC42BPB, UniProtKB:Q8C079 (part of FAR/SIP/STRIPAK complex) PMID:25743393
- ALS2: enables, IDA PMID:12837691; IDA PMID:15247254; NAS PMID:16670179; IBA
- GGA1: enables, IPI with ARF1 PMID:12668765; IPI with UniProtKB:P84078 PMID:12679809; IEA; IBA
- USP33: enables, IPI with RALA PMID:24056301; IPI with RALB PMID:24056301
- AP3M1: enables, IPI with RAB38 (occurs in membrane) PMID:22511774; IPI with RAB32 (occurs in membrane) PMID:22511774
- PICALM: enables, IPI with RAB5A, RAB11B (has input amyloid-beta polypeptide 40; part of cellular response to amyloid-beta; occurs in cerebral cortex endothelial cell) PMID:26005850
- GIT1: enables, IBA; IEA
- CYFIP1: contributes to, IMP (has input RAC1) PMID:21107423 | enables, IEA; ISS
- PDE6D: enables, IPI with RAB13 PMID:9712853
- PIH1D2: enables, IPI with RALA PMID:24056301
- ARHGAP1: enables, IPI with UniProtKB:P62490 PMID:16380373
- MYO5B: enables, IPI with RAB11A PMID:17462998; IEA
- EXOC2: enables, IPI with RALA PMID:24056301; IPI with RALB PMID:24056301; IEA
- RABGAP1L: enables, IDA PMID:16923123; IBA; IEA
- RABGAP1: enables, IPI with RAB4A PMID:17562788; IPI with RAB11A PMID:17562788; IBA; IEA
- WDR44: enables, IDA PMID:31204173; IEA
- NDRG1: enables, IDA PMID:17786215
- PAK1 (p21 (RAC1) activated kinase 1): contributes to, IPI with UniProtKB:O55043, UniProtKB:Q9DE64 (has input UniProtKB:O93466) PMID:11950598
- RAB11FIP4: enables, IPI with RAB11A PMID:12470645; IPI with ARF6 PMID:16148947; IPI with RAB11A PMID:16148947
- BICD1: enables, IPI with RAB6A PMID:12447383
- CAV1: enables, IPI with RAC1 PMID:24625804
- RGP1: enables, IDA PMID:23091056
- DEPDC5: enables, IDA (has input RRAGA) PMID:29590090; IDA (has input RRAGC; has input RRAGA) PMID:35338845
- WAS: enables, IPI with CDC42 PMID:10724160; IPI with CDC42 PMID:8625410; IPI with RAC1 PMID:8625410
- PEX5: enables, IPI with RAB8B PMID:18346465
- WHAMM: enables, IDA PMID:23087206
- C9orf72: enables, IDA PMID:24549040; IEA
- STRN3 (striatin 3): enables, IPI with SLMAP, CDC42BPB, UniProtKB:Q8C079, SIKE1 (part of FAR/SIP/STRIPAK complex) PMID:25743393
- RAPGEF6: enables, IDA PMID:11524421
- TRIOBP: enables, NAS PMID:11148140
- RTKN: enables, IDA PMID:10940294; IEA
- AKAP13 (A-kinase anchoring protein 13): enables, IPI with RHOA PMID:25186459
- CDC42EP4: enables, NAS PMID:11035016; IBA
- GGA3: enables, IDA PMID:10749927; IEA; IBA
- PAK2: enables, IPI with CDC42 PMID:8625410; IPI with RAC1 PMID:8625410
- TNPO3: enables, IDA PMID:23878195; IDA PMID:24449914
- RAB34: enables, IPI with RALA PMID:24056301
- PLCE1: enables, IDA PMID:11022048
- CDC42EP2: enables, IPI with CDC42 PMID:11035016; IBA
- PEX5L: enables, IPI with RAB8B PMID:18346465
- RHOBTB3: enables, IPI with RAB9A PMID:19490898; IPI with RAB9B PMID:19490898
- IPO7: enables, TAS PMID:9214382; IEA
- CIB1: enables, IPI with RAC3 PMID:11756406
- RAB11FIP3: enables, NAS PMID:11481332; IPI with RAB11A PMID:15601896; IPI with ARF6 PMID:16148947; IPI with RAB11A PMID:16148947; 8 more
- LZTR1 (leucine zipper like post translational regulator 1): enables, IDA PMID:30442762; IDA PMID:30442766
- RALBP1: enables, IPI with RALA PMID:24056301; IPI with RALB PMID:24056301; IPI with RALA PMID:7673236; IPI with RALB PMID:7673236; 3 more
- RANGRF: enables, IPI with RAN PMID:11290418; IPI with RAN PMID:29040603; ISS; IBA; 1 more
- ULK1: enables, IPI with TBC1D14 PMID:22613832
- XPO4: enables, IDA (part of protein export from nucleus; occurs in nucleus; has input RAN; directly positively regulates nuclear export signal receptor activity) PMID:10944119
- LSM2: enables, IPI with RALA PMID:24056301
- TNFAIP1: enables, IDA PMID:19637314
- GARRE1: enables, IPI with RAC1 PMID:31871319
- XPO5: enables, IDA PMID:11777942; IPI with RAN PMID:14681208; IPI with RAN PMID:20951941; IEA
- IPO5: enables, TAS PMID:9114010; IEA
- ARFIP2: enables, TAS PMID:9312003
- DVL3: enables, IPI with RAC1 PMID:23109420
- NOXA1: enables, IPI with RAC1 PMID:16636067
- ABI2: contributes to, IDA (has input RAC1) PMID:21107423
- SGSM1: enables, IPI with RAB9A PMID:22637480
- PKN1: enables, IDA PMID:10619026; IDA PMID:18006505; IDA PMID:9478917; IEA
- ARHGDIB: enables, IDA PMID:7512369
- TMEM127: enables, IDA PMID:24334765
- RANBP9: enables, TAS PMID:9817760
- RANBP3: enables, IPI with RAN PMID:9637251
- EVI5L: enables, IPI with RAB23 PMID:17646400; IEA
- IQGAP2: enables, IDA (part of platelet; part of thrombin-activated receptor signaling pathway; part of regulation of actin cytoskeleton organization; has input CDC42) PMID:12515716; IDA (part of platelet; part of thrombin-activated receptor signaling pathway; part of regulation of actin cytoskeleton organization; has input RAC1) PMID:12515716; IEA
- RIN3: enables, TAS (has input RAB5A) PMID:18486601; IDA PMID:21586568; IBA
- RILP: enables, TAS PMID:11179213; IPI with RAB7A PMID:18272684; IPI with RAB7A PMID:26911690; IBA
- PPP6R1: enables, IPI with SLMAP, STRN3, CDC42BPB, UniProtKB:Q8C079 (part of FAR/SIP/STRIPAK complex) PMID:25743393
- NCKAP1: contributes to, IDA (has input RAC1) PMID:21107423
- RCC2: enables, IPI with RAC1 PMID:12919680; IPI with CDC42 PMID:25074804; IBA; IEA
- MTSS2: enables, IPI with RAC1 (directly positively regulates activation of GTPase activity) PMID:20875796; IEA
- FGD1: enables, IDA PMID:8969170
- WASF1: contributes to, IMP (has input RAC1) PMID:21107423
- RIMS1: enables, IEA; ISS (occurs in brain)
- NUTF2: enables, IDA PMID:10679025; IPI with RAN PMID:18266911
- ABCA1 (ATP binding cassette subfamily A member 1): enables, IPI with CDC42 PMID:16443932
- FLNA: enables, IDA PMID:10051605
- MTMR7: enables, EXP (has input KRAS) PMID:38462034
- DENND5A: enables, IEA; IBA
- HPS4: enables, IPI with RAB9A PMID:20048159; IPI with RAB9B PMID:20048159; IEA
- RHOH: enables, NAS PMID:11809807
- FMNL1: enables, IEA; ISS
- EXOC8: enables, IDA PMID:14525976; IPI with RALA PMID:24056301; IPI with RALB PMID:24056301
- DAPK3: enables, IDA PMID:23454120
- TBC1D21: enables, IMP PMID:16923123
- RUSC2: enables, IPI with UniProtKB:P01123 PMID:15796781; IPI with RAB1A PMID:15796781; IPI with RAB1B PMID:15796781
- KIF3A: enables, IPI with RAB29 (occurs in T cell) PMID:26021297
- BIRC5: enables, IPI with RAN PMID:18591255
- SRGAP2: enables, IDA PMID:20810653; IDA PMID:21148482
- ARHGEF16: enables, IPI with RAC1 PMID:20679435; IPI with RHOG PMID:20679435; IPI with CDC42 PMID:21139582
- RGPD8: enables, NAS PMID:9480752
- MAPKAP1: enables, IDA PMID:17303383
- RAB3GAP1: enables, IPI with RAB3A PMID:10859313; IPI with RAB3A PMID:24891604; IPI with RAB3B PMID:24891604; IPI with RAB5A PMID:24891604; 3 more
- DOCK4: enables, IDA PMID:16464467; IBA
- RAP1GAP: enables, IPI with RAP1B PMID:18309292
- KIF3B: enables, IPI with ARHGEF10 PMID:19635168
- RANGAP1: enables, IPI with RAN PMID:16428860; IBA
- NPC1L1: enables, IPI with RAB11A PMID:19542231
- TSC2: enables, IPI with RRAGA PMID:25936802
- RABGEF1: enables, IPI with RAB5A PMID:23382462; IBA
- NOX1: enables, IPI with RAC1 PMID:16636067
- SPHK2: enables, NAS PMID:12391145
- MICALL2: enables, IBA; IEA
- IFT20 (intraflagellar transport 20): enables, IPI with RAB29 PMID:26021297
- TBC1D7: enables, IPI with RAB17 PMID:17646400
- CIMAP3: enables, IPI with RAB6A PMID:20643351; IPI with RAB8A PMID:20643351; IEA
- EXOC5: enables, IPI with RALA PMID:24056301
- LRRK2: enables, IPI with CDC42 PMID:21048939; IEA
- DOCK7: enables, IDA PMID:16982419
- SOD1: enables, IDA PMID:18219391
- SH3BP4: enables, IPI with RRAGB PMID:22575674; IPI with RRAGA PMID:22575674; IPI with RRAGC PMID:22575674; IPI with RRAGD PMID:22575674
- MYO9B: enables, IPI with RHOA PMID:26529257
- MICALL1: enables, IPI with RAB8A PMID:19864458; IPI with RAB13 PMID:21795389; IBA; IEA
- DMXL2: enables, IDA PMID:11809763
- RCC1: enables, IDA PMID:11336674
- AFDN: enables, IPI with RAP2C (occurs in intestinal epithelial cell) PMID:23885123
- DENND5B: enables, IEA; IBA
- MYO1C: enables, IPI with RALA PMID:24056301
- UNC13B: enables, NAS (has input RAB34; part of positive regulation of protein secretion; occurs in cytoplasmic side of Golgi membrane) PMID:19641095
- RIC1: enables, IDA PMID:23091056
- HPS6 (HPS6 biogenesis of lysosomal organelles complex 2 subunit 3): enables, IPI with RAB38 (occurs in membrane) PMID:22511774; IPI with RAB32 (occurs in membrane) PMID:22511774
- MLPH (melanophilin): enables, IPI with RAB27B PMID:15357836; IEA
- RPTOR: enables, IDA (has input RRAGA; has input RRAGC; part of TORC1 signaling) PMID:26588989; IDA PMID:37541260
- RAB29: enables, IDA PMID:26021297
- GGA2: enables, IDA PMID:10749927; IEA; IBA

Genes annotated directly: enables, IEA (82):
DRC4 SYTL4 SYTL1 ADCYAP1R1 DGKI BICDL2 GDI2 FARP1 ACAP2 DOCK11 IPO9 MICAL1 SYTL5 RBSN INF2 FMNL2 XPO6 GRIA1 SYTL2 ARHGAP44 PKN3 RANBP17 TBC1D13 ITPKA CORO1C
IPO4 DENND1B MAP3K11 MYRIP RAP1A IPO11 RANBP10 YIPF1 ERRFI1 DAAM1 RAB11FIP5 NCF2 MAP2K1 DIAPH2 RIMS3 RASGRP3 GDI1 DIAPH1 DOCK10 DAAM2 FMNL3 KPNB1 PKN2 RASSF1 RIMS4
CYRIA IQGAP3 ROCK2 RIMS2 DVL2 IPO13 CSE1L DIAPH3 RAB11FIP2 PRKCH DVL1 ECT2 NXT1 RAB11FIP1 CDC42SE1 ROCK1 SRGAP1 SYTL3 STRIP1 PFN1 XPO7 TAMALIN YIPF2 TNPO2 XPO1
CYFIP2 RPH3A RGL3 CDC42SE2 RPH3AL TNPO1 XPOT

Genes annotated directly: enables, IBA (27):
ALS2CL, C15orf62, CCDC186, CDC42EP1, CDC42EP3, DENND10P1, DOCK1, DOCK2, DOCK3, DOCK5, EHBP1, EHBP1L1, GAPVD1, GIT2, GOLGA4, KNTC1, PLEKHG1, PLEKHG2, PLEKHG3, RILPL1, RILPL2, RIN1, RIN2, RINL, TRIP11,
VPS39, VPS9D1

Genes annotated directly: enables, ISS (14):
PARD6A, FGD6, FGD5, RAB8A, RABGGTB, GCC1, BICDL1, CDKL5, YBX3, FGD2, FGD3, FGD4, GCC2, ERC1

Genes annotated directly: enables, ISS; IEA (6):
- ATP6AP1 (ATPase H+ transporting accessory protein 1)
- BICD2 (BICD cargo adaptor 2)
- EPS8 (EGFR pathway substrate 8, signaling adaptor)
- NGFR (nerve growth factor receptor)
- RABGGTA (Rab geranylgeranyltransferase subunit alpha)
- RAPGEF4 (Rap guanine nucleotide exchange factor 4)

Shown not to apply (2):
- RAF1 (Raf-1 proto-oncogene, serine/threonine kinase): enables, IPI with DIRAS1 PMID:12194967
- BRAF (B-Raf proto-oncogene, serine/threonine kinase): enables, IPI with DIRAS1 PMID:12194967
